FXN (Homo sapiens): relations recorded in curated interaction databases

FXN interacts with ACTN1 (IntAct/BioGRID/HPRD) [PMID 16713569]; AK2 (BioGRID) [PMID 31536960]; AK3 (BioGRID) [PMID 31536960]; AK4 (BioGRID) [PMID 31536960]; AKT1 (BioGRID) [PMID 34941261]; ALDH4A1 (BioGRID) [PMID 31536960]; ANXA1 (BioGRID) [PMID 31536960]; BCAR1 (BioGRID) [PMID 33001583]; CAPN10 (IntAct) [PMID 32814053]; CLIC4 (BioGRID) [PMID 31536960]; COA7 (BioGRID) [PMID 31536960]; CORO2A (IntAct) [PMID 32814053]; COX4I1 (BioGRID) [PMID 31536960]; COX5A (BioGRID) [PMID 31536960]; CRYZ (BioGRID) [PMID 31536960]; CTSB (BioGRID) [PMID 31536960]; DAPP1 (IntAct/BioGRID) [PMID 32296183, 32814053]; ETHE1 (BioGRID) [PMID 31536960]; FZR1 (BioGRID) [PMID 33306668]; GABARAPL2 (BioGRID) [PMID 31536960]; GATD3 (BioGRID) [PMID 31536960]; GIMAP8 (BioGRID) [PMID 31536960]; GLRX5 (BioGRID) [PMID 31536960]; GOLGA6L9 (IntAct/BioGRID) [PMID 32296183]; GRHPR (BioGRID) [PMID 31536960].
FXN interacts with GSTP1 (BioGRID) [PMID 31536960]; GUK1 (BioGRID) [PMID 31536960]; HADH (BioGRID) [PMID 31536960]; HINT1 (BioGRID) [PMID 31536960]; IDH2 (BioGRID) [PMID 31536960]; ISCA2 (BioGRID) [PMID 31536960]; ISCU (IntAct) [PMID 31101807]; JMJD8 (BioGRID) [PMID 31536960]; LACTB2 (BioGRID) [PMID 31536960]; LAP3 (BioGRID) [PMID 31536960]; LYRM4 (IntAct/BioGRID) [PMID 27499296, 31101807]; MPST (BioGRID) [PMID 31536960]; MSRB3 (BioGRID) [PMID 31536960]; MTPN (BioGRID) [PMID 31536960]; MX2 (BioGRID) [PMID 31536960]; NFS1 (IntAct) [PMID 31101807]; NUDT19 (BioGRID) [PMID 31536960]; PASK (IntAct) [PMID 21418524]; PIAS1 (IntAct) [PMID 32814053]; PICK1 (IntAct/BioGRID/HPRD) [PMID 16713569]; PMPCA (BioGRID) [PMID 31536960]; PMPCB (BioGRID/HPRD) [PMID 9700204]; PRDX2 (BioGRID) [PMID 31536960]; PRDX5 (BioGRID) [PMID 31536960]; PRDX6 (BioGRID) [PMID 31536960].
FXN interacts with PRNP (IntAct/BioGRID) [PMID 29791485]; PSAP (BioGRID) [PMID 31536960]; RAB11FIP5 (BioGRID) [PMID 31536960]; RASSF1 (IntAct) [PMID 32814053]; RNF126 (BioGRID) [PMID 28228265]; RNF138 (IntAct) [PMID 32814053]; RNF183 (IntAct) [PMID 32814053]; SAMD3 (IntAct) [PMID 32814053]; SDHA (IntAct) [PMID 15961414]; SDHB (IntAct) [PMID 15961414]; SKIC8 (IntAct) [PMID 32814053]; SPR (BioGRID) [PMID 31536960]; SRI (BioGRID) [PMID 31536960]; TBCA (BioGRID) [PMID 31536960]; TCOF1 (BioGRID) [PMID 31536960]; TXN (BioGRID) [PMID 31536960]; TXNDC12 (BioGRID) [PMID 31536960].
FXN is affected by pyridoxal 5'-phosphate(2-) (IntAct) [PMID 14681455, 27519411, 29097656, 29219157, 34199378].
FXN is in a complex with AFG3L2 (CORUM) [PMID 17331979]; ATP5MG (CORUM) [PMID 17331979]; FDX2 (IntAct) [PMID 14681455, 27519411, 29097656, 29219157, 34199378]; HSPA9 (CORUM) [PMID 17331979]; HSPD1 (CORUM) [PMID 17331979]; ISCU (IntAct) [PMID 14681455, 27519411, 29097656, 29219157, 34199378]; LYRM4 (IntAct/CORUM) [PMID 14681455, 17331979, 27519411, 29097656, 29219157, 34199378]; NDUFAB1 (IntAct) [PMID 14681455, 27519411, 29097656, 29219157, 34199378]; NFS1 (IntAct) [PMID 14681455, 27519411, 29097656, 29219157, 34199378]; SDHA (CORUM) [PMID 17331979].